GO term: cholesterol metabolic process
Species: Gallus gallus
Database: Gene Ontology annotations
Description: The chemical reactions and pathways involving cholesterol, cholest-5-en-3 beta-ol, the principal sterol of vertebrates and the precursor of many steroids, including bile acids and steroid hormones. It is a component of the plasma membrane lipid bilayer and of plasma lipoproteins and can be found in all animal tissues.
Identifier: GO:0008203
Synonyms: cholesterol metabolism
Parent terms: is a sterol metabolic process; is a secondary alcohol metabolic process
Child terms with annotated genes: cholesterol biosynthetic process (16); cholesterol catabolic process (3)
Aspect: biological process
Evidence codes: IBA biological aspect of ancestor; IEA electronic annotation; ISS sequence or structural similarity

Genes annotated directly (4):
- APOA1 (apolipoprotein AI): involved in, IBA; IEA
- APOA4 (apolipoprotein A4): involved in, IBA; IEA
- CYP11A1 (cytochrome P450 family 11 subfamily A member 1): involved in, IBA; IEA
- LCAT (lecithin-cholesterol acyltransferase): involved in, ISS

Genes annotated directly: involved in, IEA (16):
- ABCA1 (ATP binding cassette subfamily A member 1)
- ABCA5 (ATP binding cassette subfamily A member 5)
- ABCG1 (ATP binding cassette subfamily G member 1)
- ANGPTL3 (angiopoietin like 3)
- APOB (apolipoprotein B)
- CH25H (cholesterol 25-hydroxylase)
- CLN6 (ceroid-lipofuscinosis, neuronal 6, late infantile, variant)
- CLN8 (ceroid-lipofuscinosis, neuronal 8)
- GBA2 (glucosylceramidase beta 2)
- LIPE (lipase E, hormone sensitive type)
- LOC427775 (3-ketosteroid-9-alpha-hydroxylase oxygenase subunit-like)
- SCAP (SREBF chaperone)
- SQLE (squalene epoxidase)
- SREBF1 (sterol regulatory element binding transcription factor 1)
- STAR (steroidogenic acute regulatory protein)
- TSKU (tsukushi, small leucine rich proteoglycan)

Genes annotated directly: involved in, IBA (7):
APOA5, APOF, CETP, CYP24A1, CYP27A1, CYP27C1, NSDHL

Further genes annotated to more specific terms (17):
- ARV1 (ARV1 homolog, fatty acid homeostasis modulator)
- CYP46A1 (cytochrome P450 family 46 subfamily A member 1)
- CYP7A1 (cytochrome P450 family 7 subfamily A member 1)
- DHCR24 (24-dehydrocholesterol reductase)
- DHCR7 (7-dehydrocholesterol reductase)
- FDFT1 (farnesyl-diphosphate farnesyltransferase 1)
- FDPS (farnesyl diphosphate synthase)
- HMGCS1 (3-hydroxy-3-methylglutaryl-CoA synthase 1)
- HSD17B7 (hydroxysteroid 17-beta dehydrogenase 7)
- INSIG1 (insulin induced gene 1)
- INSIG2 (insulin induced gene 2)
- LBR (lamin B receptor)
- LMBR1 (limb development membrane protein 1)
- MSMO1 (methylsterol monooxygenase 1)
- MVK (mevalonate kinase)
- PMVK (phosphomevalonate kinase)
- SC5D (sterol-C5-desaturase)
